Set: SPATA13-AS1
Species: Homo sapiens
Database: Enrichr library lncHUB lncRNA Co-Expression
Set type: genes whose expression correlates most with the named gene across public RNA-seq samples
Resource: https://amp.pharm.mssm.edu/lnchub/

Genes (100):
- ACTR3C (actin related protein 3C)
- ADAM20 (ADAM metallopeptidase domain 20)
- AFG2A (AAA ATPase AFG2A)
- ALMS1 (ALMS1 centrosome and basal body associated protein)
- ANKRD36 (ankyrin repeat domain 36)
- ANKRD36B (ankyrin repeat domain 36B)
- ANKRD61 (ankyrin repeat domain 61)
- ARL13A (ARF like GTPase 13A)
- ASH1L (ASH1 like histone lysine methyltransferase)
- BAZ2B (bromodomain adjacent to zinc finger domain 2B)
- BDP1 (BDP1 general transcription factor IIIB subunit)
- BIRC6 (baculoviral IAP repeat containing 6)
- BLTP1 (bridge-like lipid transfer protein family member 1)
- BRWD1 (bromodomain and WD repeat domain containing 1)
- C11orf65 (chromosome 11 open reading frame 65)
- CCDC7 (coiled-coil domain containing 7)
- CDR1 (cerebellar degeneration related 1)
- CLDN20 (claudin 20)
- DGKH (diacylglycerol kinase eta)
- DIP2C-AS1 (DIP2C antisense RNA 1)
- ELK4 (ETS transcription factor ELK4)
- ETDC (embryonic testis differentiation homolog C)
- FRYL (FRY like transcription coactivator)
- FSIP2 (fibrous sheath interacting protein 2)
- GCNT7 (glucosaminyl (N-acetyl) transferase family member 7)
- GDAP2 (ganglioside induced differentiation associated protein 2)
- GPR18 (G protein-coupled receptor 18)
- GPR52 (G protein-coupled receptor 52)
- GPR82 (G protein-coupled receptor 82)
- HAPSTR1 (HUWE1 associated protein modifying stress responses)
- HMBOX1 (homeobox containing 1)
- INO80D (INO80 complex subunit D)
- INTS6 (integrator complex subunit 6)
- KCNRG (potassium channel regulator)
- KMT2C (lysine methyltransferase 2C)
- LCOR (ligand dependent nuclear receptor corepressor)
- LPP (LIM domain containing preferred translocation partner in lipoma)
- MAK (male germ cell associated kinase)
- MAP3K2 (mitogen-activated protein kinase kinase kinase 2)
- MBD5 (methyl-CpG binding domain protein 5)
- MYSM1 (Myb like, SWIRM and MPN domains 1)
- N4BP2L2 (NEDD4 binding protein 2 like 2)
- NEBL (nebulette)
- NFAT5 (nuclear factor of activated T cells 5)
- NHLRC2 (NHL repeat containing 2)
- NOTCH2NLA (notch 2 N-terminal like A)
- OCLM
- OR1L4 (olfactory receptor family 1 subfamily L member 4)
- OR1L6 (olfactory receptor family 1 subfamily L member 6)
- OR2AG1 (olfactory receptor family 2 subfamily AG member 1)
- OR2D2 (olfactory receptor family 2 subfamily D member 2)
- OR2D3 (olfactory receptor family 2 subfamily D member 3)
- OR51C1 (olfactory receptor family 51 subfamily C member 1)
- PBOV1 (prostate and breast cancer overexpressed 1)
- PHC3 (polyhomeotic homolog 3)
- POU5F2 (POU domain class 5, transcription factor 2)
- PRSS48 (serine protease 48)
- PUS7L (pseudouridine synthase 7 like)
- RBM15 (RNA binding motif protein 15)
- RC3H1 (ring finger and CCCH-type domains 1)
- SHPRH (SNF2 histone linker PHD RING helicase)
- SLC9C1 (solute carrier family 9 member C1)
- SMG1 (SMG1 nonsense mediated mRNA decay associated PI3K related kinase)
- SPATA12 (spermatogenesis associated 12)
- SPATA31G1 (SPATA31 subfamily G member 1)
- SPDYE1 (speedy/RINGO cell cycle regulator family member E1)
- SPDYE16 (speedy/RINGO cell cycle regulator family member E16)
- SPDYE2 (speedy/RINGO cell cycle regulator family member E2)
- SPDYE2B (speedy/RINGO cell cycle regulator family member E2B)
- SPDYE5 (speedy/RINGO cell cycle regulator family member E5)
- SPIN2A (spindlin family member 2A)
- TAS2R13 (taste 2 receptor member 13)
- TAS2R19 (taste 2 receptor member 19)
- TAS2R3 (taste 2 receptor member 3)
- TAS2R30 (taste 2 receptor member 30)
- TAS2R31 (taste 2 receptor member 31)
- TAS2R4 (taste 2 receptor member 4)
- TAS2R50 (taste 2 receptor member 50)
- TMPPE (transmembrane protein with metallophosphoesterase domain)
- TNRC6B (trinucleotide repeat containing adaptor 6B)
- TRIM13 (tripartite motif containing 13)
- TYW5 (tRNA-yW synthesizing protein 5)
- UBN2 (ubinuclein 2)
- USF3 (upstream transcription factor family member 3)
- USP45 (ubiquitin specific peptidase 45)
- VPS13B (vacuolar protein sorting 13 homolog B)
- VPS13C (vacuolar protein sorting 13 homolog C)
- WDR74 (WD repeat domain 74)
- ZBED6 (zinc finger BED-type containing 6)
- ZBTB20 (zinc finger and BTB domain containing 20)
- ZNF407 (zinc finger protein 407)
- ZNF460 (zinc finger protein 460)
- ZNF587B (zinc finger protein 587B)
- ZNF717 (zinc finger protein 717)
- ZNF782 (zinc finger protein 782)
- ZNF805 (zinc finger protein 805)
- ZNF81 (zinc finger protein 81)
- ZNF852 (zinc finger protein 852)
- ZNF891 (zinc finger protein 891)
- ZNF91 (zinc finger protein 91)
